PVRL4
Homo sapiens, Enrichr library BioPlex 2017

Set type: proteins that physically interact with the named protein or belong to its complex
Resource: http://bioplex.hms.harvard.edu/

Genes (14):
GLB1, EIF2B3, EIF2B1, STING1, EVL, EIF2B2, RRP1, PDSS1, EIF2B4, ENAH, ZNF582, C6orf62, FBXO10, PIGU
